Organism: Danio rerio
Source: Alliance of Genome Resources disease annotations
Evidence codes: IEA electronic annotation

Associated genes (1):
- atp5f1a (ATP synthase F1 subunit alpha): implicated via orthology, IEA based on ATP5F1A (Hsa)

Disease: mitochondrial complex V (ATP synthase) deficiency nuclear type 4A
A mitochondrial complex V (ATP synthase) deficiency nuclear type 4 characterized by infantile onset of poor feeding and failure to thrive that may resolve spontaneously or progress to include developmental delay with impaired intellectual development and movement abnormalities that has material basis in autosomal dominant inheritance.
Identifier: DOID:0070461
Synonyms: MC5DN4A
Parent terms: is a autosomal dominant disease; is a mitochondrial complex V (ATP synthase) deficiency nuclear type 4
